Organism: Homo sapiens
Source: DIANA-TarBase v9

Targets supported by HITS-CLIP (47):
- ANKIB1 (ankyrin repeat and IBR domain containing 1)
- ARFGEF3 (ARFGEF family member 3)
- ARHGEF12 (Rho guanine nucleotide exchange factor 12)
- ASCC3 (activating signal cointegrator 1 complex subunit 3)
- BAZ1B (bromodomain adjacent to zinc finger domain 1B)
- BPTF (bromodomain PHD finger transcription factor)
- CAMK2D (calcium/calmodulin dependent protein kinase II delta)
- CD44 (CD44 molecule (IN blood group))
- DUSP16 (dual specificity phosphatase 16)
- EEF2 (eukaryotic translation elongation factor 2)
- ENSG00000271741
- ERC1 (ELKS/RAB6-interacting/CAST family member 1)
- EXOC6B (exocyst complex component 6B)
- GNAS (GNAS complex locus)
- HNRNPF (heterogeneous nuclear ribonucleoprotein F)
- HOOK1 (hook microtubule tethering protein 1)
- ILF2 (interleukin enhancer binding factor 2)
- KAT6B (lysine acetyltransferase 6B)
- KCTD10 (potassium channel tetramerization domain containing 10)
- KIF1B (kinesin family member 1B)
- KLF9 (KLF transcription factor 9)
- KTN1 (kinectin 1)
- LASP1 (LIM and SH3 protein 1)
- LRRC8A (leucine rich repeat containing 8 VRAC subunit A)
- MED13L (mediator complex subunit 13L)
- NARS1 (asparaginyl-tRNA synthetase 1)
- NDE1 (nudE neurodevelopment protein 1)
- PCLO (piccolo presynaptic cytomatrix protein)
- PDCD4 (programmed cell death 4)
- PKD2 (polycystin 2, transient receptor potential cation channel)
- PLCXD3 (phosphatidylinositol specific phospholipase C X domain containing 3)
- PRDX1 (peroxiredoxin 1)
- PTPN13 (protein tyrosine phosphatase non-receptor type 13)
- PVR (PVR cell adhesion molecule)
- RABGAP1L (RAB GTPase activating protein 1 like)
- RCOR3 (REST corepressor 3)
- RLIM (ring finger protein, LIM domain interacting)
- SH3GLB1 (SH3 domain containing GRB2 like, endophilin B1)
- SHROOM3 (shroom family member 3)
- SPTB (spectrin beta, erythrocytic)
- SPTY2D1 (SPT2 chromatin protein domain containing 1)
- SRRM2 (serine/arginine repetitive matrix 2)
- STK3 (serine/threonine kinase 3)
- WDR54 (WD repeat domain 54)
- YME1L1 (YME1 like 1 ATPase)
- ZMYM6 (zinc finger MYM-type containing 6)
- ZNF592 (zinc finger protein 592)

Targets supported by PAR-CLIP (90):
- KCNA3 (potassium voltage-gated channel subfamily A member 3)
- KDELR2 (KDEL endoplasmic reticulum protein retention receptor 2)
- CSDE1 (cold shock domain containing E1)
- HCFC2 (host cell factor C2)
- TAF9 (TATA-box binding protein associated factor 9)
- FAM193A (family with sequence similarity 193 member A)
- SLC35B3 (solute carrier family 35 member B3)
- ATL3 (atlastin GTPase 3)
- KDM3A (lysine demethylase 3A)
- NR1D2 (nuclear receptor subfamily 1 group D member 2)
- TRIP12 (thyroid hormone receptor interactor 12)
- OTX1 (orthodenticle homeobox 1)
- VEZT (vezatin, adherens junctions transmembrane protein)
- PELI1 (pellino E3 ubiquitin protein ligase 1)
- RAB12 (RAB12, member RAS oncogene family)
- BCLAF1 (BCL2 associated transcription factor 1)
- ZNF275 (zinc finger protein 275)
- CITED2 (Cbp/p300 interacting transactivator with ED-rich tail 2)
- KRR1 (KRR1 small subunit processome component)
- ZNF726 (zinc finger protein 726)
- VTA1 (vesicle trafficking 1)
- YTHDF3 (YTH N6-methyladenosine RNA binding protein F3)
- USP42 (ubiquitin specific peptidase 42)
- ZNF92 (zinc finger protein 92)
- CTSC (cathepsin C)
- FRS2 (fibroblast growth factor receptor substrate 2)
- IER2 (immediate early response 2)
- TMEM192 (transmembrane protein 192)
- MTF1 (metal regulatory transcription factor 1)
- XPO1 (exportin 1)
- EPRS1 (glutamyl-prolyl-tRNA synthetase 1)
- PHF19 (PHD finger protein 19)
- EED (embryonic ectoderm development)
- ADPRM (ADP-ribose/CDP-alcohol diphosphatase, manganese dependent)
- ETNK1 (ethanolamine kinase 1)
- USP10 (ubiquitin specific peptidase 10)
- SPATS2L (spermatogenesis associated serine rich 2 like)
- MRPS31 (mitochondrial ribosomal protein S31)
- ZBED5 (zinc finger BED-type containing 5)
- BMP2 (bone morphogenetic protein 2)
- SOS1 (SOS Ras/Rac guanine nucleotide exchange factor 1)
- ELK3 (ETS transcription factor ELK3)
- ZFP36L2 (ZFP36 like 2 zinc finger CCCH-type)
- KIF2C (kinesin family member 2C)
- NSD2 (nuclear receptor binding SET domain protein 2)
- ZBTB1 (zinc finger and BTB domain containing 1)
- NUDCD3 (NudC domain containing 3)
- PAFAH1B2 (platelet activating factor acetylhydrolase 1b catalytic subunit 2)
- FCHSD2 (FCH and double SH3 domains 2)
- USP7 (ubiquitin specific peptidase 7)
- C11orf24 (chromosome 11 open reading frame 24)
- SEC31A (SEC31 homolog A, COPII component)
- FBXL4 (F-box and leucine rich repeat protein 4)
- TRIP11 (thyroid hormone receptor interactor 11)
- TUBB4B (tubulin beta 4B class IVb)
- NUFIP2 (nuclear FMR1 interacting protein 2)
- TSLIG2 (tRNA splicing ligase complex subunit 2)
- CUL4B (cullin 4B)
- UBAP2L (ubiquitin associated protein 2 like)
- ZNF626 (zinc finger protein 626)
- TEX10 (testis expressed 10)
- MRPL10 (mitochondrial ribosomal protein L10)
- HMGB2 (high mobility group box 2)
- EDRF1 (erythroid differentiation regulatory factor 1)
- NUP155 (nucleoporin 155)
- CDC73 (cell division cycle 73)
- MT-ND5 (mitochondrially encoded NADH dehydrogenase 5)
- ZNF90 (zinc finger protein 90)
- PBRM1 (polybromo 1)
- RAPGEF6 (Rap guanine nucleotide exchange factor 6)
- RBM22 (RNA binding motif protein 22)
- WAC (WW domain containing adaptor with coiled-coil)
- EIF4A2 (eukaryotic translation initiation factor 4A2)
- ASZ1 (ankyrin repeat, SAM and basic leucine zipper domain containing 1)
- EYA1 (EYA transcriptional coactivator and phosphatase 1)
- COPS2 (COP9 signalosome subunit 2)
- HASPIN (histone H3 associated protein kinase)
- OAS2 (2'-5'-oligoadenylate synthetase 2)
- PLPP3 (phospholipid phosphatase 3)
- RPS16 (ribosomal protein S16)
- DNAJB4 (DnaJ heat shock protein family (Hsp40) member B4)
- PHF3 (PHD finger protein 3)
- SUCO (SUN domain containing ossification factor)
- EIF3A (eukaryotic translation initiation factor 3 subunit A)
- MXD4 (MAX dimerization protein 4)
- USF3 (upstream transcription factor family member 3)
- CUX1 (cut like homeobox 1)
- PLS3 (plastin 3)
- ITPRID2 (ITPR interacting domain containing 2)
- UBE2D1 (ubiquitin conjugating enzyme E2 D1)

microRNA: hsa-miR-7850-5p
